Organism: Homo sapiens
Source: miEAA, GO Annotations indirect mature

microRNAs (136):
hsa-miR-6865-3p hsa-miR-7703 hsa-miR-16-5p hsa-miR-196a-3p hsa-miR-6865-5p hsa-miR-5192 hsa-miR-92a-3p hsa-miR-204-5p hsa-miR-4798-3p hsa-miR-5189-5p hsa-miR-548aw hsa-miR-766-3p hsa-miR-6849-3p hsa-miR-19b-3p hsa-miR-106b-5p hsa-miR-26a-5p hsa-miR-513a-5p hsa-miR-612 hsa-miR-484 hsa-miR-6895-3p hsa-miR-3187-5p hsa-miR-6802-5p hsa-miR-1468-3p hsa-miR-451b hsa-miR-6860
hsa-miR-4252 hsa-miR-6818-3p hsa-miR-19a-3p hsa-miR-4803 hsa-miR-939-3p hsa-miR-548s hsa-miR-548at-5p hsa-miR-6815-5p hsa-miR-9-3p hsa-miR-4516 hsa-miR-615-3p hsa-miR-4531 hsa-miR-196a-5p hsa-miR-501-5p hsa-miR-548x-5p hsa-miR-661 hsa-miR-6732-3p hsa-miR-599 hsa-miR-5587-5p hsa-miR-3680-5p hsa-miR-142-5p hsa-miR-5189-3p hsa-miR-6784-3p hsa-miR-4793-5p hsa-miR-3667-3p
hsa-miR-3161 hsa-miR-4699-3p hsa-miR-192-5p hsa-miR-215-5p hsa-miR-552-3p hsa-miR-4421 hsa-miR-4684-5p hsa-miR-4260 hsa-miR-652-3p hsa-miR-4464 hsa-miR-30a-5p hsa-miR-593-3p hsa-miR-302c-3p hsa-miR-3926 hsa-miR-5590-3p hsa-miR-3190-5p hsa-miR-329-5p hsa-miR-1292-3p hsa-miR-17-3p hsa-miR-548ba hsa-miR-5683 hsa-miR-486-3p hsa-miR-548f-5p hsa-miR-6867-5p hsa-miR-4422
hsa-miR-3620-3p hsa-miR-3616-3p hsa-miR-561-3p hsa-miR-455-3p hsa-miR-185-5p hsa-miR-548g-3p hsa-miR-4644 hsa-miR-7702 hsa-miR-6835-3p hsa-miR-6818-5p hsa-miR-10b-5p hsa-miR-548g-5p hsa-miR-147a hsa-miR-30e-5p hsa-miR-1227-5p hsa-miR-24-1-5p hsa-miR-3145-3p hsa-miR-520f-3p hsa-miR-10a-5p hsa-miR-21-5p hsa-miR-30d-5p hsa-miR-3934-5p hsa-miR-548ai hsa-miR-6862-3p hsa-miR-26b-5p
hsa-miR-548av-3p hsa-miR-5703 hsa-miR-4793-3p hsa-miR-4434 hsa-miR-508-5p hsa-miR-6512-3p hsa-miR-4306 hsa-miR-1285-3p hsa-miR-24-2-5p hsa-miR-548aj-5p hsa-miR-570-5p hsa-miR-6880-5p hsa-miR-1283 hsa-miR-339-5p hsa-let-7b-5p hsa-miR-541-5p hsa-miR-218-5p hsa-miR-216a-5p hsa-miR-3977 hsa-miR-4748 hsa-miR-324-5p hsa-miR-335-5p hsa-miR-30c-5p hsa-miR-6720-5p hsa-miR-6870-3p
hsa-miR-211-5p hsa-miR-5699-3p hsa-miR-548c-3p hsa-miR-30b-5p hsa-miR-5196-3p hsa-miR-124-3p hsa-miR-4786-5p hsa-miR-3117-5p hsa-miR-3120-3p hsa-miR-548ag hsa-miR-646

microRNA set: fatty acid elongase activity (GO:0009922)
